Set: SYT1
Species: Homo sapiens
Database: Enrichr library BioPlex 2017
Set type: proteins that physically interact with the named protein or belong to its complex
Resource: http://bioplex.hms.harvard.edu/

Genes (17):
CWC22, SYT5, EIF2B3, DGUOK, NUFIP1, ARMC1, PGK2, HAX1, LRP2, SYT2, EIF2B5, DNAAF2, EIF2B2, VLDLR, EIF2B4, CDCA8, RRP7A
